ATF6 (activating transcription factor 6)
Homo sapiens, ChEA3 tissue library, skin

Content: genes co-expressed with the factor in samples of this tissue

Co-expressed genes (300):
SLC4A1 GON4L GAPDHP2 VDAC1P8 FCGR2A FEM1A SNHG32 NOP56 OR13C6P CDC5L RP11-38O23.4 CD300A CCNL1 RP5-837I24.1 RGS16 RP4-809F18.1 HEPACAM CCAR1 ARK2C TTL RARRES2P6 RP11-701H24.9 AC005534.6 RP11-141P6.1 PAICSP6
WBP1 ABCG8 ADCY9 AC079776.6 BTBD7P1 POM121L3P UGT2B17 RP11-738O11.13 ELK2BP CYP4F27P HSD3BP4 MRPS21P1 RACK1 DPEP1 RP11-126O22.11 MTATP8P2 RP11-126O22.4 ALPI RP11-126O22.6 RP11-126O22.9 TAF1A RP11-126O22.10 GNL3 C1QTNF8 SPPL2B
GUCA2A RP11-365H23.1 RP11-112J1.1 RPL23A LCT CFAP251 CDHR2 NF1P10 GAGE13 RHOT1P2 RNF186 RP11-261C10.8 BTN3A2 RP11-494M8.1 CDHR5 ZNF285 CCDC32 KRT8P7 OR1R1 REG1B IGKV1OR10-1 KRT8P20 CPNE6 EIF1P3 SNX18P9
VN1R13P DYNC1I2P1 ACY3 RP11-388G3.1 ZNF493 OR2R1P RP11-433A19.2 RP11-314A15.2 ENPP7 ZNF184 CRISP1 RP11-368M16.5 GAGE12H RP11-320N7.1 RO60 Z83313.1 CH17-140K24.8 RP11-77K12.7 NTSR2 CTD-2278I10.6 MEP1A NCF1 RP11-324H7.1 CUBNP2 APOA4
RP11-329N22.2 CKS1BP6 SLC6A19 PAICSP4 CACYBPP3 IGIP DNASE1 EIF4BP3 APOB IHO1 RP11-486O13.3 APOOL RPL9P16 SETP5 PPIAP31 SLC39A5 CLRN3 ACTG1P4 GPX1P1 RP11-57A24.2 RP6-159A1.2 AC139712.2 RP11-164C12.1 RP11-407N17.3 KRT18P13
ZNG1C OR8B12 KRT18P64 NOP58 AC008686.1 PRAMEF31P C4B_2 AOC1 RP1-249H1.3 CCL25 RP11-166N6.3 EPRS1 RP11-359B20.1 RP4-633I8.3 KRT8P31 RPS3AP25 RPL13P4 TMEM25 NRIP1 RP11-260N14.1 SERBP1P4 GPR22 IBA57 LZIC POLR2MP1
CYP2C19 EEF1A1P29 UBAP2 CBX3P1 COX7C RABGGTB AC003989.4 AC108059.4 ZNF251 EEF1A1P12 ZNF75A RP5-916O11.3 RNF13 RAB12 FNDC3A BNIP2 PKDREJ IL12RB2 ORM1 RHBDF1P1 KRT18P51 DNAJB5P1 NEDD9 GUCA2B C11orf58
RBP2 TAX1BP1 RP11-1094M14.7 GAPDHP1 NDUFV3 AC002075.4 OC90 RP11-305B6.1 RP11-296P7.4 NPM1P47 COG5 PGM5P4 CTB-20D2.1 TSNAX-DISC1 MYO1A EEF1A1P4 RP11-730G20.2 SENP5 RP11-12M9.3 SNAPC5 ART1 CICP27 SNHG33 ERGIC2 FGG
BPNT1 MEP1B MBOAT1 CLHC1 AC092881.1 RP11-280O24.3 FOXJ3 SETD9 CSPG4P3Y XX-CR54.1 MLN ELMO2P1 LGMNP1 CTB-23I7.2 SLC30A7 HSPB2 RP4-595K12.2 CSPG4P4Y AC010646.3 DNAJC19P1 RP5-928E24.4 RAP1GDS1 UGT2A3 POGK STAG2
ZC2HC1B ZNF541 KRT18P15 ST3GAL1 RP11-747H12.3 ELF2 SERINC3 MAST3 C12orf57 EEF1A1P6 BCAP31P1 RPSAP39 SLC48A1 FTLP5 ANAPC13 SP100 DNAJA1P1 CTD-2319I12.10 RAB22A PTP4A1P3 RP11-566F5.1 AC018892.9 RP11-12M9.4 NCALD HINT3
NSMAF PPBP SLC13A2 VCX RP11-446H18.1 UTS2 ARB2A TACC1 MTHFD2P7 PPP1R21 SBNO1 TMEM107 BAAT RP11-705C15.2 RBM22P3 B2M CTD-2370N5.3 RP11-307F22.2 OR7E156P ZBTB11 MTCYBP22 FABP1 RP11-290H9.2 AC073264.6 NPM1P51
KLHL11 LONP2 RP11-116B19.2 COPB1 ZNF622 RP11-146E13.5 RP11-3L10.3 PLET1 GGTLC1 MNAT1 DOCK1 ENTPD8 CEP350 NOL10 ISX LIN7C RP11-763B22.11 ACTBP11 CFL1P1 SI BEND7P1 CYSTM1 AQP10 RPL5 MCTP1
